TMED5
Homo sapiens, miEAA, miRTarBase mature

microRNAs (57):
hsa-let-7a-5p hsa-let-7b-5p hsa-let-7c-5p hsa-let-7d-5p hsa-let-7e-5p hsa-let-7f-5p hsa-let-7g-5p hsa-let-7i-5p hsa-miR-101-3p hsa-miR-10a-5p hsa-miR-10b-5p hsa-miR-124-3p hsa-miR-1244 hsa-miR-1258 hsa-miR-128-3p hsa-miR-144-3p hsa-miR-194-5p hsa-miR-199a-3p hsa-miR-199b-3p hsa-miR-216a-3p hsa-miR-26b-5p hsa-miR-27a-3p hsa-miR-27b-3p hsa-miR-301a-3p hsa-miR-30a-5p
hsa-miR-30b-5p hsa-miR-3129-5p hsa-miR-3173-3p hsa-miR-331-5p hsa-miR-34b-3p hsa-miR-3681-3p hsa-miR-375-3p hsa-miR-3919 hsa-miR-3927-3p hsa-miR-4289 hsa-miR-4328 hsa-miR-4428 hsa-miR-4458 hsa-miR-4500 hsa-miR-4650-3p hsa-miR-4700-3p hsa-miR-4756-3p hsa-miR-4760-3p hsa-miR-4768-3p hsa-miR-504-5p hsa-miR-548an hsa-miR-5582-5p hsa-miR-5702 hsa-miR-587 hsa-miR-6083
hsa-miR-6509-5p hsa-miR-652-3p hsa-miR-664a-3p hsa-miR-6831-5p hsa-miR-6891-5p hsa-miR-802 hsa-miR-98-5p
